Organism: Homo sapiens
Source: DisGeNET, all sources
Class: Pathologic Function

Score 0.3 or more (13):
- ADA (adenosine deaminase)
- ADCYAP1 (adenylate cyclase activating polypeptide 1)
- ADRB1 (adrenoceptor beta 1)
- AGT (angiotensinogen)
- BDKRB2 (bradykinin receptor B2)
- CAT (catalase)
- IL1B (interleukin 1 beta)
- KNG1 (kininogen 1)
- LIPC (lipase C, hepatic type)
- NOS2 (nitric oxide synthase 2)
- PTGS2 (prostaglandin-endoperoxide synthase 2)
- TAC1 (tachykinin precursor 1)
- ADIPOQ (adiponectin, C1Q and collagen domain containing)

Disease: Active Hyperemia
UMLS: C0333233
